Organism: Homo sapiens
Source: DisGeNET, all sources
Class: Disease or Syndrome

Score 0.3 or more (5):
TLR2, CXCL8, CD36, CSF3, ACE

Score 0.1 to 0.3 (3):
IL10, PDE4B, SERPINF2

Score below 0.1, mostly text-mined (29):
SLC9A6 STAT3 ADAM10 C5AR1 CAT CCN2 DFFA EGFR EPHA2 EPHA4 EPHX2 FN1 IFNG IL1B CXCR1 IL18 CD200 SEA SOAT1 DLGAP4 PIGN PANK1 MARCHF5 ORAI1 DCLK3
ORAI3 NLRP3 RICTOR SFTPA1

Disease: Staphylococcal Infections
UMLS: C0038160
